endoplasmic reticulum membrane fusion
Gallus gallus, Gene Ontology annotations

The joining of 2 or more lipid bilayer membranes that surround the endoplasmic reticulum.

Identifier: GO:0016320
Synonyms: ER membrane fusion
Parent terms: is a endoplasmic reticulum organization; is a endoplasmic reticulum membrane organization; is a organelle membrane fusion
Aspect: biological process
Evidence codes: IBA biological aspect of ancestor; IEA electronic annotation

Genes annotated directly (3):
- ATL2 (atlastin GTPase 2): involved in, IEA
- BNIP1 (BCL2 interacting protein 1): involved in, IEA
- VCPIP1 (valosin containing protein interacting protein 1): involved in, IBA
